microRNA set: UCUCUUU
Species: Homo sapiens
Database: miEAA, miRBase Seed family mature

microRNAs (1):
- hsa-miR-4753-3p
